microRNA set: AUAACAU
Species: Mus musculus
Database: miEAA, miRBase Seed family mature

microRNAs (1):
mmu-miR-669p-3p
